microRNA set: AC009052.12
Species: Homo sapiens
Database: miEAA, NPInter mature

microRNAs (1):
- hsa-miR-106a-3p
